Phenotype: Chronic furunculosis
Species: Homo sapiens
Database: Human Phenotype Ontology gene annotations
Description: A furuncle (boil) is a skin infection involving an entire hair follicle and nearby skin tissue. Chronic furunculosis refers to recurrent episodes of furuncles, often caused by recurrent staphylococcus infection.
Identifier: HP:0011132
Parent terms: is a Recurrent bacterial skin infections

Genes with this phenotype in their diseases (6):
- CTSC (cathepsin C): Papillon-Lefèvre syndrome (ORPHA:678, frequent)
- IL17RA (interleukin 17 receptor A): immunodeficiency 51 (OMIM:613953, 8/22)
- OTULIN (OTU deubiquitinase with linear linkage specificity): immunodeficiency 107 (OMIM:619986)
- PSEN1 (presenilin 1): acne inversa, familial, 3 (OMIM:613737)
- PSENEN (presenilin enhancer, gamma-secretase subunit): acne inversa, familial, 2 (OMIM:613736, 3/3)
- TOP2B (DNA topoisomerase II beta): B-cell immunodeficiency, distal limb anomalies, and urogenital malformations (OMIM:609296, 1/1)
